Curated Gene Ontology annotations of one organism
Evidence codes: EXP inferred from experiment; IDA direct assay; IMP mutant phenotype; IPI physical interaction

extracellular region (cellular component, GO:0005576)
- ATR13 (Virulence protein ATR13): located in, EXP PMID:22194684
- RxL17 (RxLR effector protein 17): located in, EXP PMID:22301983; located in, EXP PMID:21914011
- ATR1 (Avirulence protein ATR1): located in, EXP PMID:15894715
- RXL106 (Secreted RxLR effector protein 106): located in, EXP PMID:22072967

host cell cytoplasm (cellular component, GO:0030430)
- ATR13: located in, EXP PMID:22194684
- ATR1: located in, IDA PMID:20601497; located in, EXP PMID:15894715

host cell nucleolus (cellular component, GO:0044196)
- ATR13: located in, EXP PMID:22194684

host cell nucleus (cellular component, GO:0042025)
- ATR1: located in, IDA PMID:20601497
- RXL106: located in, EXP PMID:25284001

host cell plasma membrane (cellular component, GO:0020002)
- RxL17: located in, EXP PMID:21914011; located in, EXP PMID:22301983

protein binding (molecular function, GO:0005515)
- RxL44 (RxLR effector candidate): enables, IPI with UniProtKB:Q9FMP0 PMID:24339748
- ATR1: enables, IPI with UniProtKB:F4J339 (part of effector-mediated perturbation of host process by symbiont) PMID:20601497

effector-mediated perturbation of host innate immune response by symbiont (biological process, GO:0140404)
- ATR13: involved in, EXP PMID:22194684

effector-mediated perturbation of host process by symbiont (biological process, GO:0140418)
- ATR1: involved in, IMP PMID:20601497

Organism: Hyaloperonospora arabidopsidis Emoy2
